# Neu3

Organism: Mus musculus
Source: miEAA, miRTarBase mature

microRNAs (18):
- mmu-miR-3102-5p
- mmu-miR-199b-3p
- mmu-miR-709
- mmu-miR-3106-5p
- mmu-miR-3108-5p
- mmu-miR-546
- mmu-miR-713
- mmu-miR-466q
- mmu-miR-1194
- mmu-miR-493-3p
- mmu-miR-666-3p
- mmu-miR-24-3p
- mmu-miR-876-5p
- mmu-miR-298-5p
- mmu-miR-1188-5p
- mmu-miR-3471
- mmu-miR-323-5p
- mmu-miR-199a-3p
